Organism: Drosophila melanogaster
Source: FlyBase phenotype annotations (phenotypic class, or the anatomical structure affected)

Genes whose perturbation gives this phenotype (2):
- hth (homothorax): hth<Meis1-P2> (somatic clone) PMID:10704395
- vg (vestigial): vg<W>

Phenotype: axillary cord
A thickened, corrugated region of the posterior margin of the wing hinge. It has a crenellated appearance and harbors a single row of short, fine hairs (Bryant, 1975).
Identifier: FBbt:00004744
Parent terms: is a section of wing margin; part of wing hinge
